ANKRD23
Homo sapiens, miEAA, miRTarBase mature

microRNAs (17):
- hsa-miR-3684
- hsa-miR-3960
- hsa-miR-4270
- hsa-miR-4441
- hsa-miR-4479
- hsa-miR-4484
- hsa-miR-4640-5p
- hsa-miR-4733-3p
- hsa-miR-524-3p
- hsa-miR-525-3p
- hsa-miR-6081
- hsa-miR-6502-3p
- hsa-miR-6510-5p
- hsa-miR-6753-5p
- hsa-miR-6754-5p
- hsa-miR-7113-5p
- hsa-miR-8072
